steroid sulfotransferase activity
Macaca mulatta, Gene Ontology annotations

Catalysis of the reaction: 3'-phosphoadenosine 5'-phosphosulfate + a phenolic steroid = adenosine 3',5'-bisphosphate + steroid O-sulfate.

Identifier: GO:0050294
Synonyms: steroid sulphotransferase activity
Parent terms: is a sulfotransferase activity
Aspect: molecular function
Evidence codes: IEA electronic annotation

Genes annotated directly (3):
- SULT1E1 (sulfotransferase family 1E member 1): enables, IEA
- SULT2A1 (sulfotransferase family 2A member 1): enables, IEA
- SULT2B1 (sulfotransferase family 2B member 1): enables, IEA
